Disease: Neu-Laxova syndrome 1
Species: Saccharomyces cerevisiae S288C
Database: Alliance of Genome Resources disease annotations
Description: A serine deficiency that is characterized by multiple fatal malformations including ichthyosis, microcephaly, central nervous system abnormalities, limb deformities, intrauterine growth restriction, proptosis, anasarca, and micrognathia, and has material basis in autosomal recessive inheritance of mutation in the PHGDH gene on chromosome 1p12, causing issues producing the amino acid serine.
Identifier: DOID:0080076
Parent terms: is a serine deficiency; is a microcephaly; is a ichthyosis; is a Fetal Growth Retardation; is a Congenital Limb Deformities; is a Multiple Abnormalities
Evidence codes: IEA electronic annotation

Associated genes (2):
- SER3 (phosphoglycerate dehydrogenase SER3): implicated via orthology, IEA based on PHGDH (Hsa)
- SER33 (phosphoglycerate dehydrogenase SER33): implicated via orthology, IEA based on PHGDH (Hsa)
